ileal mucosa
Sus scrofa, TISSUES (Jensen lab), knowledge channel; confidence from 1 to 5

Identifier: BTO:0000619
Parent terms: is a intestinal mucosa; part of ileum
Aspect: BrendaTissueOBO

Genes annotated directly (1):
- CLCA1 (chloride channel accessory 1): confidence 4, UniProtKB-RC
